# testis (part 9 of 12)

Organism: Mus musculus
Source: Alliance of Genome Resources curated wild-type expression
Aspect: anatomical structure

Genes expressed here, continued:
- Zscan5b (zinc finger and SCAN domain containing 5B): (TS28, RT-PCR) PMID:31155506
- Oprd1: (TS28, RT-PCR)
- Pcgf6 (polycomb group ring finger 6): (TS28, western) PMID:12167161
- Acox1: (TS28, northern) PMID:9559670
- Man1c1: (TS28, northern) PMID:17121831
- Sst: (TS23, RNA in situ); (TS28, knock-in reporter) PMID:24194600
- Kcnj6: (TS28, RT-PCR); (TS28, RT-PCR) PMID:12466854; 2 more
- Cbfb: (TS28, northern) PMID:7862157
- Rock2: (TS28, northern) PMID:8772201; (TS23, RNA in situ); 1 more
- Tox3: (TS23, RNA in situ)
- Sh3bgrl: (TS20, RNA in situ)
- Myc (Myc proto-oncogene, bHLH transcription factor): (TS28, RT-PCR) PMID:24982181; (TS28, western) PMID:25117712
- Jak2: (TS28, RT-PCR)
- Magea5: (TS28, RT-PCR) PMID:9933564
- Pygo2 (pygopus 2): (TS28, knock-in reporter) PMID:24194600; (TS28, northern) PMID:15234002
- Irak1bp1: (TS28, northern) PMID:11096118
- Pdx1: (TS28, knock-in reporter) PMID:24194600; (TS28, RT-PCR); 1 more
- Erap1: (TS28, RT-PCR)
- Serpinb6b: (TS28, RT-PCR) PMID:16175637
- Slc4a8: (TS28, RT-PCR) PMID:17332066
- Pepd: (TS20, RNA in situ); (TS28, RT-PCR)
- Tfam (transcription factor A, mitochondrial): (TS23, RNA in situ)
- Col6a3: (TS20, RNA in situ)
- Uri1: (TS23, immunohistochemistry) PMID:9878255
- Slfnl1: (TS28, RT-PCR) PMID:15939374
- Mfge8 (milk fat globule EGF and factor V/VIII domain containing): (TS20, immunohistochemistry) PMID:10960788; (TS28, RT-PCR) PMID:15951990; 3 more
- Nrn1: (TS28, RT-PCR) PMID:18265009
- Zbtb40: (TS23, RNA in situ)
- Myl4: (TS28, RT-PCR)
- Peli3: (TS28, knock-in reporter) PMID:24194600
- Peli2 (pellino 2): (TS28, northern) PMID:12370331
- Zbtb5: (TS28, knock-in reporter) PMID:24194600; (TS23, RNA in situ)
- Donson: (TS28, RT-PCR) PMID:12466854
- Slain1 (SLAIN motif family, member 1): (TS28, northern) PMID:16546155; (TS28, RT-PCR) PMID:16546155; 1 more
- Micos13: (TS28, knock-in reporter) PMID:24194600
- Fli1: (TS23, RNA in situ); (TS22, RNA in situ) PMID:12466854
- Foxn3: (TS23, RNA in situ); (TS28, RT-PCR) PMID:20691664
- Tmem181a: (TS28, knock-in reporter) PMID:24194600
- Atp2a1: (TS28, knock-in reporter) PMID:24194600
- Mir124a-2: (TS21, RT-PCR) PMID:23946534
- Zmat5: (TS23, RNA in situ)
- Bdkrb1: (TS28, RT-PCR)
- Cd2ap: (TS21, RNA in situ) PMID:19334288; (TS21, RNA in situ); 1 more
- Nsdhl: (TS28, northern) PMID:10369263
- Prkab2: (TS28, knock-in reporter) PMID:24194600
- Tnfrsf1a (tumor necrosis factor receptor superfamily, member 1a): (TS28, knock-in reporter) PMID:24194600
- Ilf2: (TS28, northern) PMID:11804788
- Rrp1b: (TS22, RNA in situ) PMID:12466854; (TS28, RT-PCR) PMID:12466854
- Lrp1: (TS28, knock-in reporter) PMID:24194600; (TS23, RNA in situ); 2 more
- Nme4: (TS28, RT-PCR) PMID:24587121; (TS28, western) PMID:24587121
- Elmo3 (engulfment and cell motility 3): (TS28, RT-PCR) PMID:31521773
- Camp: (TS28, RT-PCR) PMID:9148921
- Timm13: (TS23, RNA in situ)
- Slc72a1: (TS28, northern) PMID:9299464
- Tomm6: (TS28, knock-in reporter) PMID:24194600
- Agtr1b: (TS28, northern) PMID:8074205; (TS28, RT-PCR) PMID:8074205
- Pard6a: (TS28, knock-in reporter) PMID:24194600
- Rundc3a: (TS28, knock-in reporter) PMID:24194600
- Kncn (kinocilin): (TS28, RT-PCR) PMID:15855039; (TS28, northern) PMID:15855039
- Trim13: (TS23, RNA in situ)
- Gstm5: (TS23, RNA in situ) PMID:21267068
- Hadh: (TS28, RT-PCR); (TS23, RNA in situ) PMID:21267068
- Tnip1: (TS28, knock-in reporter) PMID:24194600
- Hsd17b8 (hydroxysteroid 17-beta dehydrogenase 8): (TS28, RT-PCR) PMID:15112104
- Arid1a: (TS23, RNA in situ)
- Dppa5a: (TS21, western) PMID:16166252; (TS20, RNA in situ) PMID:16166252; 9 more
- Hbp1: (TS20, RNA in situ) PMID:15162515; (TS22, RT-PCR) PMID:28107452; 8 more
- Ube2j1: (TS28, knock-in reporter) PMID:24194600
- Lsp1: (TS24, RNA in situ) PMID:7706408
- Alg2: (TS28, knock-in reporter) PMID:24194600
- Nxph3: (TS23, RNA in situ)
- Skint11: (TS28, RT-PCR) PMID:18408721
- Zbtb22: (TS28, RT-PCR) PMID:15112104
- Pspc1: (TS28, immunohistochemistry) PMID:31299635; (TS28, western) PMID:31299635; 2 more
- Itga10: (TS28, RT-PCR) PMID:11731273
- Il31ra: (TS28, knock-in reporter) PMID:24194600
- Scaf4: (TS28, RT-PCR) PMID:12466854; (TS22, RNA in situ) PMID:12466854
- Mmp3: (TS27, RT-PCR) PMID:12815621; (TS20, western) PMID:11869290
- Itln1: (TS28, RT-PCR) PMID:15222482
- Ctsd: (TS23, RNA in situ)
- Plac9: (TS28, knock-in reporter) PMID:24194600; (TS28, northern) PMID:12758124
- Atm (ataxia telangiectasia mutated): (TS28, western) PMID:8969240
- Rrm2: (TS28, knock-in reporter) PMID:24194600
- Hdac9: (TS28, northern) PMID:11390982
- Casp6: (TS23, RNA in situ) PMID:21267068
- Dcp1a: (TS23, RNA in situ); (TS28, western) PMID:33813271
- Abcc1: (TS23, RNA in situ)
- Nudt16: (TS28, northern) PMID:21070968; (TS28, western) PMID:21070968
- Ift43: (TS28, knock-in reporter) PMID:24194600
- Cwc27: (TS28, knock-in reporter) PMID:24194600
- Tex9: (TS28, RT-PCR) PMID:9388464; (TS28, northern) PMID:9388464; 1 more
- Psmc1: (TS28, RT-PCR)
- Il1r2 (interleukin 1 receptor, type II): (TS28, knock-in reporter) PMID:24194600
- Abi1: (TS28, RT-PCR)
- Gls: (TS23, RT-PCR) PMID:33517883; (TS21, RT-PCR) PMID:33517883
- Ntrk3 (neurotrophic tyrosine kinase, receptor, type 3): (TS21, RNA in situ)
- Dlk1: (TS28, northern) PMID:19194500; (TS22, RNA in situ) PMID:11044607
- Cimap3: (TS28, immunohistochemistry) PMID:20643351
- Notch1: (TS28, knock-in reporter) PMID:24194600; (TS28, RT-PCR) PMID:24982181; 4 more
- Cyp3a11: (TS28, RT-PCR) PMID:12745259
- Pcx: (TS28, knock-in reporter) PMID:24194600
- Ldah: (TS28, knock-in reporter) PMID:24194600
- Tmtc3: (TS28, knock-in reporter) PMID:24194600; (TS23, RNA in situ) PMID:21267068
- Ube3c: (TS28, knock-in reporter) PMID:24194600
- Klf11: (TS23, RNA in situ)
- Schip1: (TS23, RNA in situ)
- Poglut2: (TS28, RT-PCR) PMID:11167020
- Med4: (TS23, RNA in situ)
- Clybl: (TS28, knock-in reporter) PMID:24194600
- Scpep1: (TS28, western) PMID:16461364
- Foxf1: (TS23, RNA in situ)
- Ptpn5: (TS28, knock-in reporter) PMID:24194600
- Tmem51: (TS28, knock-in reporter) PMID:24194600
- Grsf1: (TS28, RT-PCR) PMID:18593884
- Tmem222 (transmembrane protein 222): (TS28, knock-in reporter) PMID:24194600
- Trim59: (TS28, knock-in reporter) PMID:24194600
- Osbpl6: (TS28, RT-PCR) PMID:12215260
- Ppp1r11: (TS28, RT-PCR) PMID:17342733; (TS28, western) PMID:17342733; 1 more
- Calhm6: (TS28, knock-in reporter) PMID:24194600
- Snai3: (TS23, RNA in situ); (TS28, knock-in reporter) PMID:24194600
- Stamos: (TS20, RT-PCR) PMID:22844512; (TS21, RT-PCR) PMID:22844512
- Mir9-1: (TS28, RT-PCR) PMID:17597072
- Mrpl20: (TS28, RT-PCR) PMID:32987154
- Nrxn1: (TS28, knock-in reporter) PMID:24194600
- Gsta4: (TS23, RNA in situ) PMID:21267068
- Parp2: (TS28, RT-PCR) PMID:17784788; (TS28, northern) PMID:10364231
- Dhcr7 (7-dehydrocholesterol reductase): (TS23, RNA in situ)
- Rax: (TS23, RNA in situ)
- Ly96: (TS28, northern) PMID:10891475
- Nubp1: (TS28, northern) PMID:10486206
- Slc1a2: (TS28, RT-PCR)
- Prkca: (TS28, RT-PCR)
- Pnoc (prepronociceptin): (TS28, RT-PCR)
- Caskin2: (TS28, knock-in reporter) PMID:24194600
- Cd24a: (TS21, RNA in situ)
- Abca8b: (TS28, knock-in reporter) PMID:24194600
- Rad51d: (TS28, RT-PCR) PMID:12383505
- Tra2a: (TS28, knock-in reporter) PMID:24194600
- Pou2f1: (TS28, RNase protection) PMID:8441632; (TS23, RNA in situ)
- Gata4: (TS22, RT-PCR) PMID:15533830; (TS22, RT-PCR) PMID:24352556; 19 more
- Gata1: (TS28, immunohistochemistry) PMID:19124014; (TS28, RT-PCR) PMID:16024815
- Atp6v1b1 (ATPase, H+ transporting, lysosomal V1 subunit B1): (TS23, RNA in situ) PMID:21267068; (TS28, RT-PCR) PMID:17971301
- Atp8a2: (TS28, northern) PMID:11015572
- Cep350: (TS28, RT-PCR) PMID:27965440
- Kdm1a: (TS28, northern) PMID:17392792
- Baz2b: (TS23, RNA in situ)
- Magi2: (TS21, RT-PCR) PMID:22844512; (TS20, RT-PCR) PMID:22844512
- Cd248 (CD248 antigen, endosialin): (TS28, knock-in reporter) PMID:24194600; (TS28, RT-PCR) PMID:11489895
- G6pdx: (TS28, RT-PCR) PMID:9169132; (TS28, northern) PMID:9169132
- Mthfd1l: (TS28, RT-PCR) PMID:24733394
- Ptgis: (TS28, RT-PCR) PMID:12745259
- Ppbp: (TS23, RNA in situ)
- Kcnb2: (TS28, RT-PCR) PMID:18603407
- Tmem258: (TS28, RT-PCR) PMID:15967598
- Serpine2 (serine (or cysteine) peptidase inhibitor, clade E, member 2): (TS22, RT-PCR) PMID:15533830; (TS21, RT-PCR) PMID:15533830; 5 more
- Dmrt1: (TS28, western) PMID:23229519; (TS28, RT-PCR) PMID:17141192; 17 more
- Bicd1: (TS28, knock-in reporter) PMID:24194600
- Col4a2: (TS27, northern) PMID:8562707; (TS28, northern) PMID:8562707; 1 more
- Pomt2: (TS28, RT-PCR) PMID:18490429; (TS28, northern) PMID:15383666; 1 more
- Ier5l (immediate early response 5-like): (TS23, RNA in situ) PMID:21267068
- D11Pas48: (TS28, RT-PCR) PMID:12383505
- Rara: (TS26, RT-PCR) PMID:14967906; (TS28, northern) PMID:10100049; 7 more
- Prdx1 (peroxiredoxin 1): (TS28, northern) PMID:10548725
- Sh3gl1: (TS28, northern) PMID:10816441
- Ssh1: (TS22, RNA in situ) PMID:14531860; (TS28, northern) PMID:14531860
- Fcgbp: (TS28, knock-in reporter) PMID:24194600
- Tgm2: (TS28, RT-PCR) PMID:15857675
- Flii: (TS23, RNA in situ); (TS28, knock-in reporter) PMID:24194600
- Thsd1: (TS28, knock-in reporter) PMID:24194600; (TS28, northern) PMID:16455951
- Sra1: (TS23, RNA in situ)
- Slc46a3: (TS28, knock-in reporter) PMID:24194600
- Lefty1: (TS20, RT-PCR) PMID:22396454; (TS20, RT-PCR) PMID:23034635; 7 more
- Shroom2: (TS28, immunohistochemistry) PMID:17666436
- Nebl: (TS21, RNA in situ); (TS21, RNA in situ) PMID:19334288
- Ptk2b: (TS21, immunohistochemistry) PMID:20737507; (TS24, RT-PCR) PMID:20737507; 5 more
- Usp16: (TS28, RT-PCR) PMID:12466854; (TS28, RT-PCR) PMID:35640597
- Atp6v1c1: (TS28, northern) PMID:12527205
- Septin11: (TS28, RT-PCR) PMID:22575789
- Emilin1 (elastin microfibril interfacer 1): (TS21, RNA in situ); (TS21, RNA in situ) PMID:19334288
- Impa2: (TS28, RNA in situ) PMID:23205734
- Ppp1r26: (TS28, knock-in reporter) PMID:24194600
- Cnp: (TS28, knock-in reporter) PMID:24194600
- Bicc1: (TS28, northern) PMID:11231089
- Usf1: (TS23, RNA in situ); (TS23, RNA in situ) PMID:21267068
- Vcl: (TS28, RT-PCR)
- Zp2: (TS28, RT-PCR) PMID:18354036
- Anapc15: (TS28, knock-in reporter) PMID:24194600
- Mir410: (TS28, RT-PCR) PMID:29337408
- Slc10a2: (TS28, knock-in reporter) PMID:24194600
- Fbxl16: (TS28, knock-in reporter) PMID:24194600
- Cttn: (TS23, RNA in situ); (TS28, knock-in reporter) PMID:24194600
- Gpr137b (G protein-coupled receptor 137B): (TS28, knock-in reporter) PMID:24194600
- Gja1: (TS20, RNA in situ); (TS20, RNA in situ) PMID:19334288; 4 more
- Lipn: (TS28, knock-in reporter) PMID:24194600
- Psme3: (TS21, RNA in situ)
- Rnf141: (TS28, RT-PCR) PMID:12804569; (TS28, northern) PMID:12804569; 1 more
- Cox8c: (TS28, RT-PCR) PMID:34326397
- Msrb3: (TS28, western) PMID:24191262
- P2ry1 (purinergic receptor P2Y, G-protein coupled 1): (TS28, RT-PCR)
- A830005F24Rik: (TS28, knock-in reporter) PMID:24194600
- Scn8a: (TS28, RT-PCR) PMID:9295353
- Ogfrl1: (TS23, RNA in situ)
- Tbl3: (TS23, RNA in situ)
- Parva: (TS28, RT-PCR) PMID:11171322
- Fgfbp3: (TS28, knock-in reporter) PMID:24194600
- Fus: (TS28, western) PMID:11422378; (TS20, RNA in situ)
- Lbx2: (TS26, RT-PCR) PMID:18304314; (TS26, RNA in situ) PMID:20820887; 3 more
- Rad21l (RAD21-like (S. pombe)): (TS28, knock-in reporter) PMID:24194600; (TS28, RT-PCR) PMID:26742488
- Csf1: (TS28, RT-PCR) PMID:20504948
- Vti1a: (TS28, knock-in reporter) PMID:24194600
- Atp1a3 (ATPase, Na+/K+ transporting, alpha 3 polypeptide): (TS28, knock-in reporter) PMID:24194600
- Adora1: (TS28, RT-PCR); (TS28, knock-in reporter) PMID:24194600
- Clca4a: (TS28, RT-PCR) PMID:19210762
- Zfp609 (zinc finger protein 609): (TS28, knock-in reporter) PMID:24194600
- Ubash3a: (TS22, RNA in situ) PMID:12466854; (TS28, knock-in reporter) PMID:24194600
- Nrdc: (TS28, RT-PCR) PMID:21574244
- Magel2: (TS22, RT-PCR); (TS28, RT-PCR); 1 more
- Pbx1 (pre B cell leukemia homeobox 1): (TS23, RNA in situ); (TS28, RT-PCR) PMID:11335119
- Lipg: (TS28, northern) PMID:10318835; (TS28, RT-PCR) PMID:15576837; 1 more
- P3h2: (TS28, RT-PCR) PMID:19652424
- Sort1: (TS28, knock-in reporter) PMID:24194600
- Gopc (golgi associated PDZ and coiled-coil motif containing): (TS28, knock-in reporter) PMID:24194600
- Pias2: (TS23, RNA in situ)
- Sel1l: (TS23, RNA in situ); (TS21, RNA in situ); 1 more
- Timm8b: (TS23, RNA in situ) PMID:21267068
- Pou3f3 (POU domain, class 3, transcription factor 3): (TS23, RNA in situ)
- Dnajc7: (TS28, knock-in reporter) PMID:24194600
- Adgrb2: (TS28, knock-in reporter) PMID:24194600; (TS28, knock-in reporter)
- Sema6a: (TS28, knock-in reporter) PMID:24194600
- Kmt2b: (TS28, RT-PCR) PMID:24982181
- Tssk3: (TS28, northern) PMID:11597141
- Tra2b: (TS28, western) PMID:20190275
- Cacng2: (TS28, knock-in reporter) PMID:24194600
- Mrpl33 (mitochondrial ribosomal protein L33): (TS28, knock-in reporter) PMID:24194600; (TS28, RT-PCR) PMID:32987154
- Eda2r: (TS28, RT-PCR) PMID:14749376
- Mllt3: (TS28, knock-in reporter) PMID:24194600; (TS28, RT-PCR) PMID:11439343
- Npc1: (TS28, northern) PMID:9211850; (TS28, knock-in reporter) PMID:24194600
- Zmiz2: (TS22, RT-PCR) PMID:19931425; (TS22, RNA in situ) PMID:19931425; 4 more
- Adra1b (adrenergic receptor, alpha 1b): (TS23, RNA in situ)
- Cxadr: (TS23, RNA in situ); (TS28, RT-PCR) PMID:27226313; 3 more
- Slitrk1: (TS20, RT-PCR) PMID:19864314; (TS20, RT-PCR) PMID:22844512; 2 more
- Camk1: (TS28, knock-in reporter) PMID:24194600
- Uty: (TS23, RT-PCR) PMID:24105479; (TS26, RT-PCR) PMID:24105479; 7 more
- Zfp820 (zinc finger protein 820): (TS23, RNA in situ)
- Tlx3: (TS23, RNA in situ)
- Spint4: (TS28, RT-PCR) PMID:12909348
- Sstr1: (TS28, RT-PCR); (TS28, knock-in reporter)
- Osbpl2: (TS28, RT-PCR) PMID:12215260
- Ptpn18: (TS28, RT-PCR); (TS28, northern) PMID:8875997
- Cdh18: (TS28, RNase protection) PMID:10328938
- Slc22a20: (TS28, RT-PCR) PMID:15369770
- Try4: (TS28, knock-in reporter) PMID:24194600
- Adamts5: (TS28, knock-in reporter); (TS20, RNA in situ); 3 more
- Nfat5: (TS28, knock-in reporter) PMID:24194600; (TS21, RNA in situ); 1 more
- Adam32 (a disintegrin and metallopeptidase domain 32): (TS28, knock-in reporter) PMID:24194600
- Zfp677: (TS23, RNA in situ)
- Fam3b: (TS28, RT-PCR) PMID:12466854
- Ccm2l: (TS28, northern) PMID:22898778
- Mcam: (TS28, knock-in reporter) PMID:24194600
- Arhgef3: (TS28, northern) PMID:12799088
- Ackr4: (TS28, RT-PCR)
- Evi5: (TS23, RNA in situ); (TS28, northern) PMID:9070650
- St6galnac3 (ST6 (alpha-N-acetyl-neuraminyl-2,3-beta-galactosyl-1,3)-N-acetylgalactosaminide alpha-2,6-sialyltransferase 3): (TS28, RT-PCR) PMID:10207017
- Fitm1: (TS28, RT-PCR) PMID:11345588
- Dyrk2: (TS28, northern) PMID:11159515
- Ces1a (carboxylesterase 1A): (TS28, knock-in reporter) PMID:24194600
- St3gal1: (TS28, RT-PCR) PMID:10381338
- Ppp2r5c: (TS28, northern) PMID:15095873
- Trim12a: (TS23, RNA in situ)
- Slc25a25: (TS28, knock-in reporter) PMID:24194600
- Rnf186: (TS28, knock-in reporter) PMID:24194600; (TS23, RNA in situ)
- Efr3a: (TS21, RNA in situ); (TS21, RNA in situ) PMID:19334288
- Fbxo31: (TS28, knock-in reporter) PMID:24194600
- Ptprm: (TS28, northern) PMID:9510027
- Sdhb: (TS28, knock-in reporter) PMID:24194600
- Tbata: (TS28, RT-PCR) PMID:15546883
- Nat8f2: (TS28, knock-in reporter) PMID:24194600
- Dtx2: (TS23, RNA in situ)
- Ovch2: (TS28, knock-in reporter) PMID:24194600
- Sp6: (TS23, RNA in situ)
- Btrc: (TS28, knock-in reporter) PMID:24194600; (TS23, RNA in situ)
- Pdxk (pyridoxal (pyridoxine, vitamin B6) kinase): (TS28, RT-PCR) PMID:12466854
- Shox2: (TS21, RNA in situ); (TS28, northern) PMID:8855241
- Cfap126: (TS28, RT-PCR) PMID:22153975; (TS28, western) PMID:22153975
- Mir16-2: (TS28, RT-PCR) PMID:24982181
- Zfp282: (TS23, RNA in situ)
- Dsg1c: (TS28, RT-PCR) PMID:12787123
- Mrps2: (TS28, RT-PCR) PMID:32987154
- Rbm6: (TS28, northern) PMID:10353602
- Rab3c: (TS28, knock-in reporter) PMID:24194600
- Kcnab3: (TS28, knock-in reporter) PMID:24194600
- Scgn: (TS28, RT-PCR) PMID:24506885
- Tbcb: (TS28, northern) PMID:17217416
- Man1a2: (TS21, RNA in situ); (TS23, RNA in situ); 1 more
- Hoxb13: (TS23, RNA in situ); (TS28, knock-in reporter) PMID:24194600
- Dnm3os: (TS21, RNA in situ); (TS21, RNA in situ) PMID:19334288; 2 more
- Osr1: (TS23, RNA in situ)
- Tssk2: (TS28, northern) PMID:9412477; (TS28, western) PMID:9412477; 1 more
- Farp2: (TS28, northern) PMID:12799088
- Zfp235: (TS28, knock-in reporter) PMID:24194600
- Trrap: (TS23, RNA in situ) PMID:21267068
- Cbx3: (TS28, northern)
- Mir126b: (TS21, RT-PCR) PMID:23946534
- Id2: (TS23, RNA in situ); (TS28, RT-PCR) PMID:8139914
- Ankub1: (TS28, knock-in reporter) PMID:24194600
- Il18: (TS28, knock-in reporter) PMID:24194600
- Pon3: (TS28, RT-PCR)
- Eif2b3: (TS28, knock-in reporter) PMID:24194600
- Klhl8: (TS28, knock-in reporter) PMID:24194600
- Prkn: (TS28, immunohistochemistry) PMID:15063093; (TS28, RNA in situ) PMID:15063093
- Flrt2: (TS28, northern) PMID:16872596
- Timm22: (TS28, knock-in reporter) PMID:24194600
- Adgrg5: (TS28, knock-in reporter) PMID:24194600
- Zfp202: (TS23, RNA in situ)
- Espn: (TS28, RT-PCR) PMID:25725066
- Gtf2i: (TS23, RNA in situ); (TS28, northern) PMID:9521869; 2 more
- Cdx2: (TS28, RT-PCR)
- Mir434: (TS28, RT-PCR) PMID:29337408
- Jag1: (TS21, RT-PCR) PMID:30067986; (TS20, RNA in situ) PMID:12835383; 3 more
- Chi3l1: (TS28, RT-PCR) PMID:25294623
- Dync1i2: (TS28, RT-PCR) PMID:20657784; (TS28, northern) PMID:10049579
- Gins4: (TS28, knock-in reporter) PMID:24194600; (TS28, knock-in reporter) PMID:24244394; 1 more
- Lzts2: (TS22, RNA in situ) PMID:21949185
- Rab20: (TS28, knock-in reporter) PMID:24194600
- D11Pas77: (TS28, RT-PCR) PMID:12383505
- Capn15: (TS23, RNA in situ)
- Aqp7: (TS28, RT-PCR) PMID:10788316
- Dnm3: (TS28, western) PMID:18985749; (TS28, RT-PCR) PMID:15885504
- Map3k8: (TS28, knock-in reporter) PMID:24194600
- Wdr1: (TS28, knock-in reporter) PMID:24194600
- Wnt6: (TS28, northern) PMID:2279700; (TS23, RT-PCR) PMID:17055474; 3 more
- Herpud2: (TS28, knock-in reporter) PMID:24194600
- Mmp1a: (TS27, RT-PCR) PMID:12815621
- Bex6: (TS28, knock-in reporter) PMID:24194600
- Abca13: (TS28, knock-in reporter) PMID:24194600
- Cdh4: (TS28, knock-in reporter) PMID:24194600; (TS23, RNA in situ); 1 more
- Csde1: (TS28, northern) PMID:7632727; (TS27, northern) PMID:7632727; 1 more
- Cep76: (TS28, knock-in reporter) PMID:24194600
- Prkar1b: (TS28, RT-PCR)
- Prss3b: (TS28, knock-in reporter) PMID:24194600
- Acat2: (TS28, knock-in reporter) PMID:24194600
- Zfp580: (TS23, RNA in situ); (TS28, knock-in reporter) PMID:24194600
- Adad1: (TS28, western) PMID:32665638; (TS28, RT-PCR) PMID:32665638
- Mmp19: (TS28, northern) PMID:11092553
- Clk2: (TS28, northern) PMID:9307018
- Zfp54: (TS28, northern) PMID:10384051
- Tef (thyrotroph embryonic factor): (TS23, RNA in situ)
- Vsig8: (TS28, knock-in reporter) PMID:24194600
- Zeb1: (TS23, RNA in situ)
- Smim11: (TS28, knock-in reporter) PMID:24194600; (TS22, RNA in situ) PMID:12466854; 1 more
- Arsa: (TS23, RNA in situ)
- Stard10: (TS28, knock-in reporter) PMID:24194600
- Cabcoco1 (ciliary associated calcium binding coiled-coil 1): (TS28, knock-in reporter) PMID:24194600
- Rps6kl1: (TS28, knock-in reporter) PMID:24194600
- Tmprss11a: (TS28, RT-PCR)
- Traf5: (TS23, RNA in situ)
- Ndufv1: (TS28, knock-in reporter) PMID:24194600; (TS23, RNA in situ) PMID:21267068
- Alx4 (aristaless-like homeobox 4): (TS23, RNA in situ)
- Mpzl2: (TS28, knock-in reporter) PMID:24194600; (TS28, RT-PCR) PMID:9585423
- Glp1r: (TS28, knock-in reporter) PMID:24194600
- Pglyrp4: (TS28, RT-PCR) PMID:15177568
- Eif1a: (TS28, northern) PMID:9753744
- Mybl2: (TS23, RNA in situ) PMID:8808690; (TS23, RNA in situ); 3 more
- Pten: (TS21, RT-PCR) PMID:25142465; (TS28, northern) PMID:9799734; 1 more
- Pnmt: (TS28, knock-in reporter) PMID:24194600
- Smc5: (TS23, RT-PCR) PMID:20339383; (TS28, RT-PCR) PMID:20339383
- Serpinb9 (serine (or cysteine) peptidase inhibitor, clade B, member 9): (TS28, northern) PMID:9182575
- Hyal2: (TS28, RT-PCR) PMID:18772348
- Blnk: (TS28, northern) PMID:9683264
- Pmis2: (TS23, RT-PCR) PMID:24048575; (TS27, RT-PCR) PMID:24048575; 2 more
- Hnf4g: (TS23, RNA in situ); (TS28, RT-PCR) PMID:10786614
- Cdkl2 (cyclin dependent kinase like 2): (TS28, knock-in reporter) PMID:24194600
- Slc6a2: (TS28, knock-in reporter) PMID:24194600
- Stau1: (TS28, RT-PCR) PMID:16009965
- Rnf130: (TS23, RNA in situ)
- Rnaset2b: (TS28, knock-in reporter) PMID:24194600
- Ppdpf: (TS28, knock-in reporter) PMID:24194600
- Trarg1: (TS28, RT-PCR) PMID:17689857
- Ccna2: (TS28, RT-PCR) PMID:29087293; (TS28, RT-PCR)
- Abcg4: (TS28, RT-PCR) PMID:12137944
- Ipo5: (TS27, western) PMID:17654710; (TS24, western) PMID:17654710; 3 more
- Arhgef7: (TS28, northern) PMID:12799088
- Hoxb5 (homeobox B5): (TS23, RNA in situ); (TS28, RT-PCR)
- Abcg2: (TS28, knock-in reporter) PMID:24194600
- Jarid2: (TS23, RNA in situ)
- Zfp787: (TS23, RNA in situ)
- Trem2: (TS23, RNA in situ)
- Exosc10: (TS28, RT-PCR) PMID:37940010
- Fzd2: (TS28, northern) PMID:10903145; (TS28, knock-in reporter) PMID:24194600
- Meis1: (TS20, RT-PCR) PMID:32274496; (TS23, RT-PCR) PMID:32274496; 3 more
- Zfp12 (zinc finger protein 12): (TS23, RNA in situ)
- Bach1: (TS28, knock-in reporter) PMID:24194600; (TS28, RT-PCR) PMID:12466854; 1 more
- Uchl5: (TS23, RNA in situ) PMID:21267068
- Mrpl17: (TS28, RT-PCR) PMID:32987154; (TS28, RT-PCR) PMID:37940010
- Cul4a: (TS28, knock-in reporter) PMID:24194600
- Gbgt1: (TS28, knock-in reporter) PMID:24194600
- Nr1d1: (TS28, knock-in reporter) PMID:24194600; (TS28, RNA in situ) PMID:31059511; 2 more
- Dpf3 (double PHD fingers 3): (TS28, northern) PMID:11845289
- Med11: (TS28, knock-in reporter) PMID:24194600
- Cldn4: (TS28, northern) PMID:9878248
- Gtf3c3: (TS23, RNA in situ) PMID:21267068; (TS21, RT-PCR) PMID:25142465
- Eef1a1: (TS28, RT-PCR)
- Mapk7: (TS28, RT-PCR) PMID:11139578; (TS28, northern) PMID:12093914
- Adcy10: (TS28, RT-PCR) PMID:10737962; (TS26, northern) PMID:10737962; 2 more
- Agtpbp1 (ATP/GTP binding protein 1): (TS28, RT-PCR) PMID:16952463
- Rrs1: (TS28, knock-in reporter) PMID:24194600
- Nobox: (TS23, RNA in situ); (TS28, knock-in reporter) PMID:24194600
- Cytl1: (TS28, RT-PCR) PMID:17644814
- Fas: (TS23, RNA in situ); (TS28, RT-PCR)
- Notch2: (TS28, RT-PCR) PMID:24982181; (TS28, RT-PCR)
- Ghitm: (TS28, northern) PMID:16412389
- Kcnq1: (TS28, northern) PMID:9467008
- Zfp37: (TS28, northern) PMID:1614869; (TS23, RNA in situ)
- Limk2 (LIM domain kinase 2): (TS23, RNA in situ); (TS28, western) PMID:16399995
- Arid4b: (TS28, knock-in reporter) PMID:24194600
- Cby2: (TS28, western) PMID:12204287; (TS28, immunohistochemistry) PMID:12204287; 2 more
- Syce3: (TS28, RT-PCR) PMID:22826121; (TS28, RT-PCR) PMID:24413433
- Sox3: (TS28, RNase protection) PMID:8625802; (TS28, RT-PCR) PMID:19014927; 2 more
- Igf2bp3: (TS28, western) PMID:21576258; (TS20, immunohistochemistry) PMID:16049158; 2 more
- Lgr4: (TS28, northern) PMID:11401528; (TS23, RNA in situ)
- Mrpl28: (TS28, RT-PCR) PMID:32987154
- Nsun6: (TS28, RT-PCR) PMID:23747249
- Cyp27a1 (cytochrome P450, family 27, subfamily a, polypeptide 1): (TS28, RT-PCR) PMID:12745259; (TS28, knock-in reporter) PMID:24194600
- Pgam1: (TS20, RNA in situ); (TS20, RNA in situ) PMID:19334288
- Adamts15: (TS28, knock-in reporter) PMID:24194600
- Htt: (TS28, RT-PCR) PMID:15200234
- Tnxb: (TS28, knock-in reporter) PMID:24194600
- Dclk1: (TS21, RT-PCR) PMID:19864314; (TS28, western) PMID:10533048
- Lamc1: (TS28, immunohistochemistry) PMID:22222602; (TS28, RT-PCR) PMID:22222602
- Akt2: (TS28, RT-PCR) PMID:12783884; (TS28, western) PMID:20665729; 1 more
- Irx1: (TS28, knock-in reporter) PMID:24194600; (TS28, knock-in reporter) PMID:28746823
- Tnfsf13b: (TS23, RNA in situ)
- Plxnc1: (TS27, RNA in situ) PMID:15661641; (TS23, RNA in situ)
- Kif18a: (TS20, RNA in situ) PMID:25824710; (TS28, RT-PCR) PMID:25824710
- Gpr87: (TS28, knock-in reporter) PMID:24194600
- Zfp92: (TS28, RT-PCR) PMID:8828036; (TS23, RNA in situ)
- Zfp346: (TS23, RNA in situ); (TS28, knock-in reporter) PMID:24194600
- Atp6v0d2: (TS28, RT-PCR) PMID:12963731
- Uts2b: (TS28, knock-in reporter) PMID:24194600
- Fam228a: (TS28, RT-PCR) PMID:8842733
- Zdhhc23: (TS28, knock-in reporter) PMID:24194600
- Cdc45: (TS28, RT-PCR) PMID:14614146
- Ccn1: (TS21, RT-PCR) PMID:28118982
- D930030O05Rik: (TS23, RNA in situ) PMID:21267068
- Zswim5: (TS28, knock-in reporter) PMID:24194600
- Gtf2h3: (TS23, RNA in situ)
- Ppfibp2: (TS28, RT-PCR) PMID:9199242; (TS28, northern) PMID:9199242
- Rybp: (TS23, RNA in situ); (TS28, immunohistochemistry) PMID:26110923; 1 more
- Krt19: (TS24, immunohistochemistry) PMID:9810706; (TS20, immunohistochemistry) PMID:9810706
- Spire2: (TS28, northern) PMID:20723621
- Fam3d: (TS28, northern) PMID:9032278
- Kdm5b: (TS23, RNA in situ)
- Mirg (miRNA containing gene): (TS28, northern) PMID:19194500
- Nt5c: (TS28, knock-in reporter) PMID:24194600
- Mesd: (TS28, northern) PMID:11247670
- Fastkd2: (TS28, knock-in reporter) PMID:24194600; (TS23, RNA in situ) PMID:21267068
- Gsc: (TS23, RNA in situ); (TS28, RT-PCR) PMID:9598346
- Ube2u: (TS28, knock-in reporter) PMID:24194600
- Rnf31: (TS28, knock-in reporter) PMID:24194600; (TS28, RT-PCR) PMID:11345588
- Adck5: (TS28, knock-in reporter) PMID:24194600
- Traf2: (TS23, RNA in situ)
- Abcd2: (TS28, northern) PMID:10504404
- Ccnb2: (TS28, northern) PMID:8375336
- Map7 (microtubule-associated protein 7): (TS28, western) PMID:9745708; (TS26, RNA in situ) PMID:9745708; 1 more
- Ftsj3: (TS28, RT-PCR) PMID:8842733; (TS26, RT-PCR) PMID:8842733
- Sugt1: (TS28, knock-in reporter) PMID:24194600
- Uba6: (TS28, northern) PMID:20826732; (TS22, RNA in situ) PMID:20826732; 1 more
- Spi1: (TS28, knock-in reporter) PMID:24194600
- Taf9 (TATA-box binding protein associated factor 9): (TS23, RNA in situ)
- Kif20a: (TS28, knock-in reporter) PMID:24194600
- Cdkn1b: (TS24, RT-PCR) PMID:28107452; (TS24, RT-PCR) PMID:19864318; 5 more
- Pabpc2: (TS28, RT-PCR) PMID:9883581
- Abca7: (TS28, knock-in reporter) PMID:24194600
- Fgfr2: (TS22, RT-PCR) PMID:15533830; (TS22, RT-PCR) PMID:22496664; 3 more
- 4933427D14Rik: (TS28, knock-in reporter) PMID:24194600
- Ldb2: (TS23, RNA in situ)
- Dync1i1: (TS28, northern) PMID:10049579; (TS28, RT-PCR) PMID:20657784; 2 more
- Mdp1: (TS28, knock-in reporter) PMID:24194600
- Lamtor3: (TS23, RNA in situ)
- Commd6 (COMM domain containing 6): (TS28, northern) PMID:11829485
- Tbkbp1: (TS28, knock-in reporter) PMID:24194600
- Nab2: (TS23, RNA in situ)
- Pde6b: (TS28, knock-in reporter) PMID:24194600
- Zfp1: (TS23, RNA in situ); (TS28, northern) PMID:2574853
- Dpy19l4: (TS28, northern) PMID:11297529
- Gbp2: (TS28, knock-in reporter) PMID:24194600
- Cyp7b1: (TS28, RT-PCR); (TS28, knock-in reporter) PMID:24194600
- Prnd: (TS28, northern) PMID:10525406; (TS28, western) PMID:32895288
- Noc4l: (TS28, RT-PCR) PMID:28012024
- Camk2b (calcium/calmodulin-dependent protein kinase II, beta): (TS28, RT-PCR)
- Elk4: (TS23, RNA in situ)
- Ap3s1: (TS28, knock-in reporter) PMID:24194600
- Gpr19: (TS28, RT-PCR)
- Fry (FRY microtubule binding protein): (TS21, RT-PCR) PMID:11353515; (TS28, RT-PCR) PMID:11353515
- Jun: (TS28, RT-PCR); (TS23, RNA in situ)
- Limd2: (TS20, RNA in situ)
- Skint6: (TS28, RT-PCR) PMID:18408721
- Rufy1: (TS23, RNA in situ)
- Ciz1: (TS27, northern) PMID:22366453; (TS28, RT-PCR) PMID:22366453; 3 more
- Oasl1: (TS28, knock-in reporter) PMID:24194600
- Col4a5: (TS27, northern) PMID:8562707; (TS28, northern) PMID:8562707; 1 more
- Runx1: (TS28, northern) PMID:7862157
- Slc25a10: (TS26, RT-PCR) PMID:17332066; (TS28, RT-PCR) PMID:17332066; 2 more
- Atp5f1a: (TS28, western) PMID:23889209
- Sertad1: (TS23, RNA in situ)
- Idh2: (TS28, RT-PCR); (TS28, knock-in reporter) PMID:24194600
- Twist1: (TS23, RNA in situ)
- Hoxa10: (TS20, RNA in situ)
- Mplkip: (TS28, knock-in reporter) PMID:24194600
- Slc19a2: (TS28, RT-PCR) PMID:12031504
- Fxyd1: (TS28, northern) PMID:11410367
- D11Pas68: (TS28, RT-PCR) PMID:12383505
- Pja1: (TS20, RNA in situ); (TS23, RNA in situ); 1 more
- Ptdss1: (TS28, northern) PMID:12361952
- Dnmbp (dynamin binding protein): (TS28, northern) PMID:12799088
- Bub1: (TS23, RNA in situ) PMID:21267068; (TS26, RT-PCR) PMID:8842733; 2 more
- Sem1: (TS28, RT-PCR)
- Ppp3r2: (TS28, knock-in reporter) PMID:24194600
- Bzw2: (TS23, RNA in situ); (TS28, knock-in reporter) PMID:24194600
- Fancg: (TS28, northern) PMID:11918676; (TS24, RT-PCR) PMID:10951504; 2 more
- Mrpl18: (TS28, knock-in reporter) PMID:24194600; (TS28, RT-PCR) PMID:32987154
- Nkd1: (TS28, northern) PMID:11274398; (TS28, northern) PMID:15546883; 1 more
- Tekt1: (TS28, northern) PMID:9786996
- Mybbp1a: (TS23, RNA in situ) PMID:21267068; (TS23, RNA in situ)
- Pttg1: (TS28, knock-in reporter) PMID:24194600
- Rxra: (TS22, RT-PCR) PMID:14967906; (TS23, RNA in situ); 3 more
- Tacc3: (TS28, northern) PMID:11847113
- Drd4: (TS28, RT-PCR); (TS28, RT-PCR) PMID:17332066; 3 more
- Fbn1: (TS21, RNA in situ) PMID:19334288; (TS21, RNA in situ)
- Eif2b2: (TS23, RNA in situ)
- Aif1l: (TS28, knock-in reporter) PMID:24194600
- Mrfap1: (TS28, northern) PMID:15367658
- Hsd3b5: (TS28, western) PMID:9075693
- C1qtnf7: (TS28, knock-in reporter) PMID:24194600

Identifier: EMAPA:17972
Parent terms: is a gonad; is a organ; is a male reproductive gland or organ; part of male reproductive system
Child terms with annotated genes: mediastinum testis (3); rete testis (27); seminiferous cord (806); interstitium of the testis (307); tunica albuginea of testis (18); primary sex cord (928); developing vasculature of testis (56); vasculature of testis (26); seminiferous tubule (775); testis cortical region (7); testis medullary region (6); testis mesenchyme (48); testis epithelium (83)
